cellular hypotonic response
Bos taurus, Gene Ontology annotations

Any process that results in a change in state or activity of a cell (in terms of movement, secretion, enzyme production, gene expression, etc.) as a result of detection of, or exposure to, a hypotonic environment, i.e. an environment with a lower concentration of solutes than the organism or cell.

Identifier: GO:0071476
Synonyms: cellular hypo-osmotic response
Parent terms: is a hypotonic response; is a cellular response to osmotic stress
Aspect: biological process
Evidence codes: IEA electronic annotation

Genes annotated directly (2):
- MYLK (myosin light chain kinase): involved in, IEA
- SLC4A11 (solute carrier family 4 member 11): involved in, IEA
